# peptide biosynthetic process (GO:0043043)

Organism: Caenorhabditis elegans
Source: WormEnrichr library Coexpression Predicted GO Biological Process 2018
Set type: genes predicted for the term from their co-expression with genes already linked to it

Genes (200):
tufm-2, Y53C12B.1, let-754, mlc-2, mrps-12, gldi-1, rps-9, nud-1, eif-3.B, rps-23, mrpl-13, gmps-1, mrps-9, phb-2, mrpl-41, R74.7, daf-31, haf-9, tars-1, mrpl-10, rps-27A, tag-151, T04A8.7, nuo-5, fars-1,
wars-1, drr-2, rpc-25, tomm-40, ife-3, cps-6, mrpl-11, iars-2, phb-1, rps-4, cox-15, dis-3, nuo-1, sod-2, tin-44, fbf-2, qars-1, rpl-6, ciao-1, F46B6.6, mppb-1, rpl-11.1, rpl-3, mtss-1, coq-8,
nsun-2, kars-1, atad-3, cri-3, pars-1, cct-4, haf-6, rps-19, mrpl-2, fkb-6, rpl-5, ocrl-1, nduf-9, dhod-1, eef-2, tpi-1, T22D1.3, sqv-4, natb-1, rpl-36, fars-3, erfa-1, rps-15, Y54E10A.11, mrps-18B,
rpl-15, mars-1, hmgs-1, prdx-6, gfm-1, ubq-2, pph-5, pas-7, nol-16, ech-5, rpl-24, lars-2, rpl-34, hpo-29, mrpl-47, mrps-11, lpd-6, alkb-8, rpl-10L, fce-1, rpl-14, map-2, manf-1, ears-1, gars-1,
rps-8, rplp-0, ife-1, mrpl-16, F52C12.2, timm-17B.1, K05C4.5, dro-1, cyc-2.1, mrps-15, eelo-2, rpl-23A.2, mrps-21, hsp-90, rpl-31, cars-1, hip-1, tufm-1, mut-14, mrps-17, vars-1, mrpl-24, rpl-7, daf-41, rpl-35,
dpm-1, rps-5, mtrf-1L, timm-23, spl-1, mcat-1, puf-12, bckd-1B, W09C5.1, cra-1, cdkr-3, rpt-6, eif-3.F, rack-1, prde-1, spg-7, psme-3, Y53G8AR.8, Y45F10D.7, nduv-2, mrps-2, rps-7, rpl-26, gsy-1, lpd-7,
rpl-8, dkc-1, mrpl-23, lars-1, fdps-1, umps-1, rps-14, abcf-3, nsun-1, abce-1, hsp-1, pas-4, C16A3.6, sart-3, rpsa-1, nduf-6, cyn-3, sptl-1, F09E5.3, ndab-1, kat-1, ddl-3, coq-5, rps-3, ndus-8,
copg-1, nubp-1, hsp-60, mrpl-39, nars-1, rpl-17, rpl-13A, rps-16, rpl-9, ubh-4, rbd-1, K10C3.5, iars-1, rps-20, erfa-3, mppa-1, rpl-22, prmt-5, cblc-1, rpl-29, rplp-1, rps-10, dars-1, rrp-1, Y39B6A.34
